GO term: L-glutamine secretion
Species: Arabidopsis thaliana
Database: Gene Ontology annotations
Description: The controlled release of glutamine by a cell.
Identifier: GO:0010585
Synonyms: glutamine secretion
Parent terms: is a L-glutamine transport; is a secretion by cell
Aspect: biological process
Evidence codes: IMP mutant phenotype

Genes annotated directly (1):
- GDU1 (glutamine dumper 1): acts upstream of or within, IMP PMID:15208395
